Organism: Xenopus laevis
Source: Gene Ontology annotations
Aspect: biological process
Evidence codes: IEA electronic annotation; ISS sequence or structural similarity

Genes annotated directly (1):
- akt1.S (AKT serine/threonine kinase 1 S homeolog): acts upstream of or within, ISS

Genes annotated directly: acts upstream of or within, IEA (8):
- appl1.L (adaptor protein, phosphotyrosine interacting with PH domain and leucine zipper 1 L homeolog)
- appl1.S (adaptor protein, phosphotyrosine interacting with PH domain and leucine zipper 1 S homeolog)
- appl2.L (adaptor protein, phosphotyrosine interacting with PH domain and leucine zipper 2 L homeolog)
- crkl.L (v-crk avian sarcoma virus CT10 oncogene homolog-like L homeolog)
- crkl.S (v-crk avian sarcoma virus CT10 oncogene homolog-like S homeolog)
- dusp22.L (dual specificity phosphatase 22 L homeolog)
- dusp22.S (dual specificity phosphatase 22 S homeolog)
- dusp22a.L (dual specificity protein phosphatase 22-A L homeolog)

Further genes annotated to more specific terms (68):
acvr1.L, acvr1.S, ag1.S, akt1s1.L, akt1s1.S, bmp7.L, bmp7.S, bmpr2.S, dusp3.L, fgf1.L, fgf2.L, fgf3.L, fgf8.L, fgf9.S, fgfr1.L, fgfr2.L, fgfr2.S, fgfr3.L, fgfr3.S, fgfr4.L, fgfr4.S, flrt3.S, foxf1.L, foxf1.S, foxh1.2.L,
foxh1.L, garem1.S, gdf6.L, hes4.S, lif.L, ltbp1.L, ltbp1.S, map3k7.L, map3k7.S, myod1.S, ndnf.L, nlk.2.S, nrp1.L, nrp2.L, nrp2.S, pax3.L, pax3.S, pax7.L, pax7.S, pde8a.L, pde8a.S, pnhd.L, pqbp1.L, ralb.L, ralb.S,
rspo2.L, shcbp1.L, shcbp1.S, smad1.L, smad1.S, smad2.L, smurf1.L, stmn2.L, stmn2.S, syap1.L, syap1.S, tbxt.S, ventx1.2.S, ventx1.L, ventx1.S, ventx3.2.S, zfp36l2.L, zfp36l2.S

GO term: cellular response to growth factor stimulus
Any process that results in a change in state or activity of a cell (in terms of movement, secretion, enzyme production, gene expression, etc.) as a result of a growth factor stimulus.
Identifier: GO:0071363
Parent terms: is a response to growth factor; is a cellular response to endogenous stimulus
Child terms with annotated genes: cellular response to vascular endothelial growth factor stimulus (3); neurotrophin signaling pathway (2); cellular response to fibroblast growth factor stimulus (29); cellular response to epidermal growth factor stimulus (9); cellular response to transforming growth factor beta stimulus (12); cellular response to BMP stimulus (16); cellular response to nerve growth factor stimulus (2)
